Brassica oleracea: curated Gene Ontology annotations
Source: UniProt-GOA
Evidence codes: IDA direct assay; IPI physical interaction

protein binding (molecular function, GO:0005515)
- CSN2 (COP9 signalosome complex subunit 2): enables, IPI with UniProtKB:P68359 PMID:10521526
- CSN4 (COP9 signalosome complex subunit 4): enables, IPI with UniProtKB:P68353 PMID:10521526

thiol S-methyltransferase activity (molecular function, GO:0018708)
- TMT1 (Thiocyanate methyltransferase 1): enables, IDA PMID:12369626
